Transcription factor: MXI1 (MAX interactor 1, dimerization protein)
Species: Homo sapiens
Database: ChEA3 tissue library, lung
Content: genes co-expressed with the factor in samples of this tissue

Co-expressed genes (300):
RMC1, UNC119, RBM4, RP11-298A10.1, CTCF, METRNL, LAIR2, ARIH2OS, CLDND1, AC131263.1, ZHX2, CTD-2287O16.1, CFAP96, CD80, RP11-585K6.2, RP5-882O7.1, CTD-2623N2.3, RP11-466F5.6, DEFB133, RP11-97F8.1, HSPE1P2, RP11-113K21.1, RPS3P1, AC080002.1, ZNF736P1Y,
AC066692.3, TRMT112P1, AC007387.2, XRCC6P1, AC027612.1, RPL23AP15, RPL23AP17, AC007325.1, RPL23AP61, COX4I1P2, RPL29P12, RP11-61L23.2, SIAH2, RSBN1, SLC10A1, CTD-2036J7.1, RP11-775L16.1, RP11-485M7.1, RP11-738O11.13, NECTIN4-AS1, GNA13, RHBDD2, STK17A, MS4A5, CH17-333M13.1,
SMAP2, PTCHD3P2, RPL32P33, SMCO1, MKRN2OS, MARCHF3, RPL23AP78, CYTIP, AC073072.7, AC004967.7, AC087163.2, RP5-1174J21.1, AC008280.1, ADAM1B, PITPNC1, IGKV1D-42, ARHGDIG, AC073072.1, RP11-114G11.3, FOXO1, CTD-2542C24.2, PMP2, OFD1P6Y, SLC2A3, AL353662.1,
NR1I3, GNA15, MGAT1, KLF2P1, PPP3CC, CNBP, ADORA2A, RP11-20O24.1, RP3-369A17.2, BTG1, LCE1A, PIWIL1, CD7, TMCO2, FGF22, RP11-1094M14.1, PTMAP5, TERB2, DUSP10, NSMCE3, RPS8P6, RP11-544A12.5, ORAI1, NOD2, CACNG1,
PNRC1, ANKRD37, DEDD2, AC004824.1, AC004824.2, CLEC2B, TENT4B, RP11-218F4.2, YTHDF2, BRD1, MT1G, MAP1LC3C, SLC22A24, RP11-606M12.1, SYTL3, RP11-405L18.4, SLC23A3, EEF1GP3, PBX4, RPL5P1, CD82, ALKBH5, RPL31P49, HBP1, RPL23AP41,
IQGAP2, AC125232.1, GRID1, PHF1, GBP2, RP11-548B3.3, SLC25A42, P4HA1, RGS9, RPL21P1, ITPKB, GFRAL, TPSD1, RPL23AP3, RPL9P7, BNIP3P28, CTD-2521M24.13, RPL5P23, PRKCB, RP11-156G14.6, AL691477.1, DUSP2, PIM3, CREM, CTD-3092A11.1,
RP11-572P18.1, BATF, VSTM2B, NR3C1, RP11-630I5.1, HILPDA, CDH18, CCNG1, UBC, AL358852.1, CCL28, STK33P1, CCSER2, RAB8B, OPTN, RNF2, STAT5A, CHST7, USP9YP3, IGHVII-23-1, DPM3, RP11-321C24.4, MT2P1, CAGE1, SLC17A7,
SAP30, RP11-183G22.1, MKRN1, SARAF, CTD-3006G17.2, TNFRSF1B, MCRIP2P1, FBXL14, B3GALT1, FTH1, CNOT8, RELB, GALNTL5, RPL23AP43, ALDOC, RP1-223H12.5, CREBRF, GHITM, TERF2IP, ZC3HAV1, UBAC1, ADM, DDIT4, CTB-159G17.3, RP11-651P23.4,
NFKB1, SLC7A5P2, TRGV7, RP11-887P2.3, SELENOK, GOLGA8IP, GOLGA8Q, CDC42SE2, RP11-289I10.2, OR7E46P, CYRIA, DNAJB9, FNBP1P1, RPL21P111, CD300A, NOTO, STAT5B, EVX2, CD40LG, EIF4EP2, PPP1R16B, HNRNPA1P4, TNFRSF18, RDM1, PEBP1P3,
MGAT4EP, PDILT, CNPY1, RPL18AP3, RORA, PSMC1P2, MYL10, ZNF821, RP11-50D9.1, RPL3P7, C17orf67, LCP1, PAX4, PLIN2, NINJ1, DNAJB1, GFI1, GTF2E2, CELA3B, ZFP36L2, ERN1, CERK, PIM2, RP11-10G12.1, MTND2P12,
HECA, AC006386.1, AC012005.1, CRKL, GAPDHP73, XCL1, SLC71A1, NFIL3, PTGER4, RUBCN, RPS19P1, FAM78B, RP11-744K17.8, RPL21P11, RPS2P24, HSPA6, PARD6G, RPL21P17, AC008759.1, UBE2D3, AC006033.22, YPEL3, MTFP1, PLA2G2D, GPR137B,
PRKCQ, FYN, TTYH2, RFTN1, PLCL2, IGHVII-28-2, HSH2D, KCNA7, AL365202.1, BNIP3L, HGFAC, RBPJ, CDH12, CAPZB, TBC1D10A, LTA, LDHAP4, KLRB1, ITPRIPL1, P2RY10, RPL17P22, MIOX, TKTL1, RP11-365F18.3, SESN1
